GO term: deoxynucleoside triphosphate hydrolase activity
Species: Caenorhabditis elegans
Database: Gene Ontology annotations
Description: Catalysis of the reaction: dNTP + H2O = 2'-deoxynucleoside + H+ + triphosphate.
Identifier: GO:0106375
Parent terms: is a triphosphoric monoester hydrolase activity
Aspect: molecular function
Evidence codes: IDA direct assay

Genes annotated directly (1):
- sahd-1 (Deoxynucleoside triphosphate triphosphohydrolase sahd-1): enables, IDA PMID:37567474
